# heterochromatin

Organism: Homo sapiens
Source: Harmonizome dataset COMPARTMENTS Curated Protein Localization Evidence Scores
Set type: cellular component
Association: protein-cellular component associations by integrating evidence from manual literature curation
Measurement: association by literature curation

A compact and highly condensed form of chromatin. (Gene Ontology, GO_0000792)

Genes (71):
MECP2, UHRF1, CENPC, RNF40, CDKN2B, INCENP, HMGA2, UBE2B, LRWD1, UBE2A, PSIP1, SIRT1, SIRT6, HMGA1, SUV39H1, CNOT12, RNF20, CDKN2A, MPHOSPH8, RRP8, CBX1, FOXC1, SALL1, CBX3, NCAPD3,
SMARCAD1, ATRX, SIRT2, UHRF2, H1-5, H2AZ1, H1-4, HELLS, BAZ2A, KMT5C, CHD5, MACROH2A1, CBX5, SMARCA4, ORC2, DNMT3B, DNMT3A, RING1, MBD2, SATB1, MBD3, MBD1, ESCO2, DNMT3L, BAZ1B,
SNORA29, HDAC2, CBX6, SALL4, EME1, DNMT1, CBX2, CBX7, CBX8, PHC1, PHC2, TRIM28, ZFP57, SUV39H2, SUZ12, PCGF2, RNF2, DAXX, RRP1B, IKZF1, EED
